Gene list: Dandy-Walker complex
Species: Homo sapiens
Database: Enrichr library Rare Diseases AutoRIF Gene Lists
Set type: genes associated with a disease
Resource: https://amp.pharm.mssm.edu/geneshot/

Genes (163):
ABO, ACVR2A, AGA, AHI1, AHR, AIRE, AP1S2, ARMC9, ASL, ATOH1, ATR, BAD, BCR, BMP4, BORA, BUB1, BUB1B, C2, CCDC22, CD14, CD163, CD1A, CD68, CDC20, CDC42,
CDKN1C, CDON, CELSR1, CELSR2, CEP55, CGA, CHAT, CHD7, COIL, COXFA4, CPT2, CRPPA, DCC, DHCR7, DISP1, EBP, ERF, EVC, FGF17, FGF8, FH, FKTN, FLNA, FOXA2, FOXC1,
FOXF1, FOXK2, FOXL2, FOXQ1, GAN, GJB2, GLI1, GLI2, GSK3B, HGF, HHIP, HIRA, HNF1A, HNF1B, HP, HRAS, INS, INSC, KDM6A, KMT2D, L1CAM, LAMA1, LAMC1, LMX1A, LRP2,
LSS, MAK, MAL, MANEA, MAP2, MARCO, MBNL1, MID1, MKS1, MOS, MTHFR, MTOR, MVP, MYC, MYCN, NAIP, NEK8, NID1, NPHP1, NPHP3, NRAS, NSF, OFD1, OTX2, PAPPA,
PDF, PFAS, PHF14, PIP, PKD1, PKD2, PKHD1, PLEKHM1, POLE, POLI, POMGNT1, POMT1, POMT2, POR, PPP1CB, PRKN, PTCH1, PTER, PTF1A, PTS, RB1, RIOX2, SAG, SCD, SDHD,
SHH, SHOC2, SHOX, SIL1, SIX3, SMARCB1, SMN1, SMO, SMS, SPAST, SPR, SRI, SRY, STAT3, STS, TAFAZZIN, TBC1D24, TF, TGIF1, TMEM67, TRH, TRIO, TTPA, USP9X, VANGL1,
VANGL2, VLDLR, WASHC1, WASHC5, WIF1, WNT1, WWTR1, ZIC1, ZIC2, ZIC3, ZIC4, ZIC5, ZNF124
